# temperature homeostasis

Organism: Mus musculus
Source: Gene Ontology annotations
Aspect: biological process
Evidence codes: IBA biological aspect of ancestor; IEA electronic annotation; IGI genetic interaction; IMP mutant phenotype; ISO sequence orthology

A homeostatic process in which an organism modulates its internal body temperature.

Genes annotated directly (25):
- Trpm2 (transient receptor potential cation channel, subfamily M, member 2): involved in, IMP PMID:27562954
- Fcor (Foxo1 corepressor): involved in, IMP PMID:22510882
- Hcrt (hypocretin): involved in, IBA; ISO; IEA
- Sqstm1 (sequestosome 1): involved in, IMP PMID:32385399
- Acadvl (acyl-Coenzyme A dehydrogenase, very long chain): involved in, IMP PMID:15639194
- Arrdc3 (arrestin domain containing 3): acts upstream of or within, IMP PMID:21982743
- Gpx1 (glutathione peroxidase 1): acts upstream of or within, IGI with Gpx1 PMID:11518697; IGI with Gpx2 PMID:11518697
- Nod2 (nucleotide-binding oligomerization domain containing 2): involved in, IMP PMID:35420957
- Nmu (neuromedin U): involved in, IMP PMID:15448684
- Ntsr1 (neurotensin receptor 1): involved in, ISO; IEA
- Cidea (cell death-inducing DNA fragmentation factor, alpha subunit-like effector A): involved in, IMP PMID:12910269
- Trpv1 (transient receptor potential cation channel, subfamily V, member 1): acts upstream of or within, IMP PMID:10764638
- Drd2 (dopamine receptor D2): acts upstream of or within, IMP PMID:10471093; IMP PMID:18486343
- Mc5r (melanocortin 5 receptor): involved in, IMP PMID:9413988
- Fto (FTO alpha-ketoglutarate dependent dioxygenase): involved in, IMP PMID:19234441
- Stat3 (signal transducer and activator of transcription 3): acts upstream of or within, IMP PMID:15070774
- Nox3 (NADPH oxidase 3): acts upstream of or within, IMP PMID:12434016
- Adora1 (adenosine A1 receptor): involved in, ISO; IEA
- Acadl (acyl-Coenzyme A dehydrogenase, long-chain): involved in, IMP PMID:15639194
- Drd1 (dopamine receptor D1): acts upstream of or within, IMP PMID:18486343
- Napepld (N-acyl phosphatidylethanolamine phospholipase D): involved in, IMP PMID:25757720
- Htr2a (5-hydroxytryptamine (serotonin) receptor 2A): involved in, ISO; IEA
- Edn2 (endothelin 2): acts upstream of or within, IMP PMID:23676500
- Dnajc28 (DnaJ heat shock protein family (Hsp40) member C28): involved in, IBA
- Gpx2 (glutathione peroxidase 2): acts upstream of or within, IGI with Gpx1 PMID:11518697; IGI with Gpx2 PMID:11518697

Genes annotated directly: involved in, ISO (5):
Gimap3 Grm5 Crhbp Gimap5 Cckar

Further genes annotated to more specific terms (48):
Mc4r Mup2 Mup11 Tnfrsf11a Pparg Oma1 Sct Mup5 Adrb3 Nr1d1 Clmb Gpr39 Clstn3 Adrb2 Sorl1 Igf2bp2 Mcrip2 Egr1 Slc25a4 Appl2 Il1rn Pm20d1 Mup1 Trpv4 Adissp
Lipa S100b Alpl Ucp3 Bola3 Mc3r Bmp8b Ckb Dbh Ptger3 Slc25a5 Ucp2 Hnrnpu Ces1d Sctr Mims1 Ucp1 Lncbate1 Clic5 Zbtb7b Adrb1 Mup3 Mup4

Identifier: GO:0001659
Synonyms: thermoregulation
Parent terms: is a multicellular organismal-level homeostasis
Child terms with annotated genes: heat generation (12); homoiothermy (2); circadian temperature homeostasis (4); adaptive thermogenesis (36)
